Gene-disease associations from all sources, text mining included, DisGeNET
Organism: Homo sapiens

Familial obesity: TBC1D1, MC4R, SLC2A1, SLCO4C1
Familial pityriasis rubra pilaris: CARD14
Familial polycythemia vera: EPO
Familial porphyria cutanea tarda: UROD, HFE
Familial primary hypomagnesemia with normocalciuria and normocalcemia: EGF, CNNM2
Familial progressive hyper and hypopigmentation: KITLG
Familial pseudohyperkalemia: ABCB6
Familial renal glucosuria: SLC5A2, SLC5A1, SLC2A2
Familial renal hypouricemia: HFE, SLC22A12
Familial restrictive cardiomyopathy (disorder): FLNC, TTN, MYPN
Familial scaphocephaly syndrome: FGFR2
Familial schizencephaly: EMX2, COL4A1, SHH, SIX3
Familial sick sinus syndrome: AGT, MYH6, SCN5A
Familial spontaneous pneumothorax: FLCN, COPD
Familial thyroid dyshormonogenesis: DUOX2
Familial torsion dystonia: TOR1A, SGCE, THAP1
Familial vascular leukoencephalopathy: COL4A1
Fanconi like syndrome: SLX1B, SLX4, SLX1A
Farmer's Lung: LTA, PSMB7, TNF, CPP
Fasciculation, Benign: BCHE
Fasciculation, Skeletal Muscle: BCHE
Fasciculoventricular Accessory Pathway: PRKAG2
Fasciitis: TNFRSF1A, PDCD1, SOX11, TGFB1
Fasciitis, Plantar: WWP2, WASF1
Fast-growing nails: KMT2A
Fasting hyperglycaemia: GCK
Fat intolerance: APOB, SREBF2
Fatal infantile mitochondrial cardiomyopathy: SDHD
Fatal infectious mononucleosis: SH2D1A
Fatal liver failure in infancy: TRNT, NPC1, COG4
Fatal post-viral neurodegenerative disorder: PRF1
Fatigable Positional Nystagmus: RPGRIP1
Fatigable weakness of speech muscles: NGLY1
Fatigue - symptom: IL6, CRP, CXCL8, OPRL1, PSG5
Fatty Acid Hydroxylase-Associated Neurodegeneration: FA2H, COASY
Fatty acid deficiency: ELOVL4, FADS2
Fatty acid oxidation defects: ACADM, PPARD
Fatty acid oxidation disorder: ACADM
Fava bean-induced hemolytic anemia: G6PD, CASK
Favorable response of weakness to acetylcholine esterase inhibitors: DPAGT1, GFPT1, GMPPB, ALG2, ALG14
